Organism: Mus musculus
Source: Gene Ontology annotations
Aspect: biological process
Evidence codes: IGI genetic interaction

Genes annotated directly (1):
- Ptprc (protein tyrosine phosphatase receptor type C): involved in, IGI with Src (occurs in T cell; has end location T cell receptor complex; occurs in membrane microdomain) PMID:15661907

GO term: plasma membrane raft distribution
The process that establishes the spatial arrangement of membrane rafts within a plasma membrane.
Identifier: GO:0044855
Parent terms: is a membrane raft distribution; is a plasma membrane raft localization
